Frateuria aurantia DSM 6220: curated Gene Ontology annotations
Source: UniProt-GOA
Evidence codes: EXP inferred from experiment

L-serine O-succinyltransferase activity (molecular function, GO:0160210)
- Fraau_1049 (Serine O-succinyltransferase): enables, EXP PMID:28581482

homoserine O-succinyltransferase activity (molecular function, GO:0008899)
- Fraau_1049: enables, EXP PMID:28581482
